Organism: Homo sapiens
Source: Harmonizome dataset ENCODE Transcription Factor Binding Site Profiles (part 1 of 3)
Set type: transcription factor binding site profile
Association: gene-transcription factor binding site profile associations by binding of transcription factor near transcription start site of gene in cell line
Measurement: transcription factor DNA-binding by ChIP-seq

Genes (6162):
A4GALT, AAA1, AAAS, AADAT, AAMDC, AANAT, AARS2, AARSD1, AASDHPPT, ABCA1, ABCA15P, ABCA17P, ABCA2, ABCA3, ABCA4, ABCB10, ABCB6, ABCB8, ABCC10, ABCC4, ABCC5, ABCD1, ABCD4, ABHD14A, ABHD14A-ACY1,
ABHD14B, ABHD15, ABHD17C, ABHD18, ABHD3, ABHD5, ABHD6, ABHD8, ABI1, ABLIM3, ABR, ABRACL, ABT1, ABTB2, ACACA, ACAD10, ACAD11, ACAD8, ACADS, ACADVL, ACAP3, ACAT1, ACBD3, ACBD4, ACBD5,
ACBD6, ACBD7, ACCS, ACD, ACE, ACER3, ACHE, ACIN1, ACKR3, ACOT13, ACOT4, ACOT7, ACOX1, ACOX3, ACP1, ACP2, ACSL1, ACSL3, ACSL5, ACSS2, ACTB, ACTL10, ACTL6A, ACTL6B, ACTL8,
ACTL9, ACTMAP, ACTR10, ACTR1A, ACTR1B, ACTR3C, ACTR8, ACVR1, ACVR1C, ACVR2A, ACY1, ADAM12, ADAM15, ADAM17, ADAM19, ADAM23, ADAM30, ADAM32, ADAM8, ADAM9, ADAMTS17, ADAMTS2, ADAMTS3, ADAMTS6, ADAMTS7,
ADAMTSL2, ADAMTSL4, ADAMTSL5, ADAP1, ADAR, ADARB2, ADCK1, ADCK5, ADCY1, ADCY3, ADCY4, ADCY5, ADGRB2, ADGRB3, ADGRE2, ADGRE5, ADGRG3, ADGRG6, ADIPOR1, ADIRF, ADISSP, ADK, ADM, ADM5, ADNP,
ADORA2A, ADORA2B, ADPGK, ADPRS, ADRA1B, ADRA1D, ADRA2A, ADRA2B, ADRB1, ADRM1, ADSL, ADSS1, ADSS2, AFDN, AFDN-DT, AFF1, AFG3L2, AFMID, AFTPH, AGA, AGAP11, AGAP2, AGBL1, AGBL3, AGBL5,
AGFG1, AGMAT, AGO1, AGO2, AGPAT2, AGPAT5, AGPS, AGRN, AGTPBP1, AHCY, AHCYL1, AHSA1, AHSA2P, AIPL1, AIRIM, AJM1, AJUBA, AK1, AK3, AK9, AKAP1, AKAP10, AKAP8L, AKR1B1, AKR1B15,
AKT1, ALAD, ALCAM, ALDH1A2, ALDH1B1, ALDH3A2, ALDH3B1, ALDH5A1, ALDH6A1, ALDH9A1, ALG10, ALG10B, ALG11, ALG13, ALG3, ALG5, ALG8, ALK, ALKAL2, ALKBH2, ALKBH4, ALKBH5, ALKBH8, ALMS1, ALOX12P2,
ALOXE3, ALPK3, ALPL, ALX4, AMACR, AMDHD1, AMFR, AMIGO1, AMIGO2, AMIGO3, AMN1, AMPD3, AMZ1, AMZ2, AMZ2P1, ANAPC1, ANAPC2, ANGEL1, ANGPT1, ANGPTL4, ANK3, ANKAR, ANKH, ANKIB1, ANKK1,
ANKLE1, ANKLE2, ANKMY1, ANKRD10, ANKRD11, ANKRD13B, ANKRD13D, ANKRD16, ANKRD17, ANKRD18A, ANKRD18B, ANKRD18DP, ANKRD19P, ANKRD2, ANKRD20A1, ANKRD20A2P, ANKRD20A3P, ANKRD20A4P, ANKRD20A5P, ANKRD28, ANKRD30BL, ANKRD31, ANKRD34B, ANKRD34C, ANKRD36,
ANKRD36B, ANKRD39, ANKRD44, ANKRD46, ANKRD50, ANKRD52, ANKRD53, ANKRD6, ANKRD63, ANKRD65, ANKRD9, ANKS6, ANLN, ANO3, ANO6, ANP32B, ANP32E, ANTKMT, ANTXR1, ANXA11, ANXA2P1, ANXA2P2, ANXA2R, ANXA3, ANXA5,
ANXA6, ANXA7, AOC2, AP1AR, AP1G2, AP1S2, AP1S3, AP2A2, AP3B1, AP3M1, AP3M2, AP4B1, AP4E1, AP5S1, APAF1, APBA1, APBA3, APBB2, API5, APLP2, APOA1, APOA5, APOB, APOBEC1, APOBEC3B,
APOE, APOL2, APOLD1, APOO, APP, APPL2, APRT, AQP3, AQP6, AQP7, AQR, ARAF, ARAP2, ARF3, ARF4, ARF5, ARFGAP2, ARFIP1, ARFRP1, ARHGAP11B, ARHGAP21, ARHGAP22, ARHGAP24, ARHGAP26, ARHGAP4,
ARHGAP42, ARHGAP5, ARHGAP5-AS1, ARHGDIA, ARHGEF12, ARHGEF16, ARHGEF17, ARHGEF2, ARHGEF39, ARHGEF40, ARID2, ARID4B, ARIH1, ARIH2, ARIH2OS, ARK2C, ARK2N, ARL15, ARL2, ARL2-SNX15, ARL3, ARL4A, ARL5C, ARL6IP1, ARL6IP6,
ARL8B, ARMC10, ARMC12, ARMC5, ARMH4, ARPC3, ARPC4, ARPC4-TTLL3, ARPC5, ARPC5L, ARPP19, ARRB1, ARRB2, ARRDC3, ARSA, ARSK, ARTN, ARV1, ARVCF, ASAP2, ASAP3, ASB1, ASB6, ASB8, ASCL2,
ASCL4, ASF1A, ASF1B, ASGR1, ASIC1, ASIP, ASNSD1, ASTL, ATAD1, ATAD2B, ATCAY, ATE1, ATF1, ATF2, ATG101, ATG13, ATG16L1, ATG16L2, ATG4D, ATG7, ATL1, ATL2, ATL3, ATM, ATMIN,
ATN1, ATOSA, ATOSB, ATOX1, ATP10D, ATP12A, ATP13A1, ATP1A1, ATP1A3, ATP1B1, ATP1B3, ATP2B4, ATP5F1B, ATP5F1D, ATP5MC2, ATP5ME, ATP5MJ, ATP5MK, ATP5PB, ATP6V0A1, ATP6V0B, ATP6V0CP3, ATP6V0D1, ATP6V0E1, ATP6V1A,
ATP6V1D, ATP6V1F, ATP6V1G2, ATP7A, ATP7B, ATP8A1, ATP8B3, ATP9B, ATRNL1, ATXN1, ATXN3, ATXN7L1, AUH, AURKAIP1, AVPR1A, AXIN1, AZGP1P1, AZI2, AZIN1, B2M, B3GALNT1, B3GALNT2, B3GALT4, B3GAT2, B3GLCT,
B3GNT5, B3GNT7, B3GNT9, B4GALNT1, B4GALT1, B4GALT4, B4GALT5, B4GALT6, BACC1, BACE2, BAD, BAG1, BAG2, BAIAP2L1, BAK1, BAMBI, BANK1, BANP, BARD1, BASP1, BASP1-AS1, BATF3, BAZ2A, BBS10, BBS12,
BBS2, BBS5, BCAM, BCAP29, BCAP31, BCAR3, BCAS4, BCAT1, BCAT2, BCCIP, BCL11A, BCL2, BCL2L1, BCL2L10, BCL2L11, BCL2L12, BCL2L14, BCL6B, BCL7C, BCLAF1, BCO2, BCR, BCRP2, BCS1L, BDH2,
BDNF-AS, BDP1, BECN1, BEND3, BEND6, BEST4, BHLHE40, BHMT, BICD1, BICD2, BICDL3P, BICRA, BIK, BIN2, BIRC2, BIRC3, BIRC7, BIVM, BLID, BLM, BLOC1S2, BLOC1S3, BLOC1S4, BLOC1S5, BLOC1S5-TXNDC5,
BLTP2, BLTP3B, BLVRB, BMAL2, BMP1, BMP6, BMS1P4, BNIP1, BNIP3L, BOC, BOD1, BOD1L1, BOLA3, BOLA3-DT, BOLL, BORCS6, BPGM, BPI, BPIFA2, BPNT1, BPTF, BRAP, BRAT1, BRCA1, BRCA2,
BRD3, BRD3OS, BRD7, BRF2, BRI3BP, BRPF3, BRWD1, BRWD1-AS1, BRWD3, BTBD17, BTBD6, BTBD7, BTC, BTD, BTF3L4, BTG1, BTN2A3P, BTRC, BUB1, BYSL, BZW1, C10orf95, C11orf24, C11orf86, C12orf42,
C12orf57, C14orf119, C15orf40, C15orf62, C16orf86, C16orf95, C17orf75, C18orf54, C19orf12, C19orf73, C1GALT1, C1orf115, C1orf174, C1orf220, C1orf35, C1orf50, C1orf52, C1orf53, C1orf56, C1QBP, C1QC, C1QL1, C1QL3, C1QL4, C1QTNF1,
C1R, C1RL, C1RL-AS1, C20orf141, C20orf203, C20orf96, C21orf58, C2CD2, C2CD3, C2CD4A, C2CD5, C2orf42, C3orf18, C3orf49, C3orf52, C3orf80, C4orf46, C6orf120, C6orf89, C7orf57, C8G, C9orf163, C9orf40, C9orf50, C9orf72,
CA11, CA13, CA14, CA2, CAAP1, CAB39, CAB39L, CABIN1, CABP1, CACHD1, CACNA1S, CACNB3, CACNG7, CACYBP, CAD, CADM1, CADPS, CAGE1, CALB2, CALCB, CALM1, CALM2, CAMK1D, CAMK2A, CAMK2D,
CAMK4, CAMKK2, CAMKMT, CAMLG, CAMTA1, CAMTA2, CAND1, CAPN1, CAPN15, CAPN5, CAPN7, CAPNS1, CAPRIN2, CAPZA2, CARHSP1, CARINH, CARM1, CARMIL1, CARMIL2, CARNMT1, CASD1, CASKIN1, CASKIN2, CASP2, CASP3,
CASP6, CASP7, CASP8, CAST, CASTOR1, CASTOR3P, CAT, CATIP, CATSPER4, CATSPERD, CATSPERG, CATSPERZ, CAV1, CAVIN2, CBFB, CBL, CBLL1, CBLN1, CBLN2, CBR4, CBS, CBX2, CBX3, CBX4, CBX5,
CBX6, CBY2, CBY3, CC2D1B, CC2D2B, CCBE1, CCDC106, CCDC107, CCDC110, CCDC117, CCDC124, CCDC126, CCDC127, CCDC134, CCDC142, CCDC144A, CCDC144BP, CCDC144CP, CCDC144NL, CCDC148, CCDC149, CCDC175, CCDC18, CCDC184, CCDC34,
CCDC38, CCDC39, CCDC40, CCDC42, CCDC59, CCDC6, CCDC63, CCDC66, CCDC68, CCDC69, CCDC7, CCDC71L, CCDC73, CCDC80, CCDC83, CCDC85A, CCDC85B, CCDC87, CCDC88C, CCDC92, CCDC97, CCER1, CCL1, CCL16, CCL27,
CCN1, CCN2, CCN3, CCNA2, CCND1, CCNDBP1, CCNE2, CCNF, CCNG2, CCNJ, CCNK, CCNL2, CCNO, CCNT1, CCNT2, CCP110, CCPG1, CCR1, CCR10, CCR5, CCS, CCSER2, CCT2, CCT6A2P, CCT7,
CCZ1, CCZ1B, CD14, CD160, CD1B, CD200, CD22, CD24, CD274, CD2AP, CD300LG, CD320, CD38, CD40, CD55, CD58, CD59, CD6, CD63, CD70, CD72, CD79A, CD79B, CD80, CD82,
CD8A, CDC123, CDC14A, CDC16, CDC20, CDC20B, CDC25B, CDC26, CDC37, CDC37L1, CDC40, CDC42BPG, CDC42EP1, CDC42EP2, CDC42EP4, CDC42SE1, CDC50B, CDC7, CDC73, CDCA4, CDCA7L, CDCA8, CDH11, CDH23, CDH24,
CDHR2, CDHR4, CDIPT, CDK10, CDK13, CDK14, CDK17, CDK19, CDK20, CDK2AP1, CDK2AP2, CDK3, CDK5R1, CDK5RAP2, CDK5RAP3, CDK9, CDKL4, CDKN2A, CDKN2A-AS1, CDKN2AIP, CDKN2B, CDKN2B-AS1, CDKN2C, CDKN2D, CDKN3,
CDON, CDPF1, CDRT15P3, CDS1, CDS2, CDX1, CDX2, CDYL2, CEACAM1, CEACAM3, CEACAM5, CEACAM6, CEACAM8, CEBPA, CEBPB, CEBPD, CEBPE, CEBPG, CEL, CELF1, CELF5, CELSR1, CELSR3, CEMIP, CEMIP2,
CEMP1, CENATAC, CENPA, CENPB, CENPF, CENPL, CENPO, CENPS, CENPS-CORT, CENPV, CEP104, CEP120, CEP135, CEP192, CEP20, CEP43, CEP57, CEP57L1, CEP70, CEP85, CEP95, CERCAM, CERKL, CERS1, CES3,
CETN4P, CFAP184, CFAP20, CFAP206, CFAP251, CFAP276, CFAP299, CFAP418, CFAP52, CFAP57, CFAP58, CFAP68, CFAP69, CFAP77, CFD, CFDP1, CFL1P1, CGB1, CGRRF1, CHAC2, CHAF1A, CHCHD10, CHCHD6, CHCT1, CHD1L,
CHD3, CHD4, CHD9, CHDH, CHEK1, CHGB, CHKA, CHL1, CHLSN, CHMP4A, CHMP4C, CHMP5, CHP1, CHPF, CHPT1, CHRAC1, CHRM1, CHRNA7, CHRNB1, CHRNE, CHST11, CHST12, CHST13, CHST2, CHST7,
CHSY1, CHSY3, CIAO1, CIAO3, CIART, CIB1, CIB2, CIDEB, CIITA, CILK1, CILP, CIMAP3, CIMIP2C, CIMIP5, CIPC, CISD2, CISD3, CISH, CITED2, CITED4, CIZ1, CKAP2, CKAP2L, CKAP4, CKAP5,
CKB, CKLF, CKLF-CMTM1, CLASP2, CLCF1, CLCN2, CLCN3, CLDN1, CLDN3, CLDN6, CLEC11A, CLEC12B, CLGN, CLIC4, CLIC6, CLIP1, CLIP3, CLIP4, CLOCK, CLPB, CLPSL2, CLTA, CLTB, CLU, CLUL1,
CLYBL, CMAHP, CMAS, CMBL, CMIP, CMKLR1, CMPK1, CMPK2, CMSS1, CMTM3, CMTM4, CMTR1, CNBD2, CNDP2, CNEP1R1, CNIH1, CNIH3, CNMD, CNN3, CNNM2, CNNM3, CNNM4, CNOT10, CNOT11, CNOT6,
CNOT7, CNOT8, CNOT9, CNPPD1, CNPY1, CNR1, CNTFR, CNTNAP1, CNTNAP4, CNTRL, CNTROB, COA1, COBLL1, COCH, COG1, COG2, COG6, COG8, COIL, COL11A1, COL12A1, COL13A1, COL14A1, COL16A1, COL19A1,
COL1A1, COL1A2, COL20A1, COL22A1, COL23A1, COL26A1, COL27A1, COL6A4P1, COL8A2, COL9A2, COLCA1, COLEC11, COLGALT1, COLGALT2, COMMD2, COMMD8, COMTD1, COP1, COPRS, COPS5, COPS7B, COPZ1, COPZ2, COQ10A, COQ2,
COQ3, COQ6, COQ8B, CORIN, CORO1C, CORO2A, COX11, COX14, COX15, COX4I1, COX6A1, COXFA4L2, COXFA4L3, CPE, CPEB1, CPEB2, CPEB3, CPEB4, CPED1, CPLANE1, CPLANE2, CPLX2, CPNE2, CPNE3, CPNE4,
CPNE7, CPNE8, CPOX, CPSF1, CPSF2, CPSF7, CPT1A, CPT1C, CPXM1, CPZ, CR2, CRABP2, CRACR2A, CRADD, CRB2, CRBN, CREB1, CREB3L2, CREB3L4, CREBBP, CREBZF, CREG2, CRELD1, CREM, CRH,
CRIP1, CRIP3, CRIPT, CRK, CRKL, CRLF3, CRPPA, CRTAC1, CRTC3, CRY1, CRY2, CRYBB2P1, CRYBG1, CRYL1, CRYM, CRYZ, CSE1L, CSF3, CSGALNACT2, CSHL1, CSK, CSMD3, CSNK1A1, CSNK1D, CSNK2A2,
CSPP1, CSRNP1, CSRP2, CST9, CT45A1, CT45A6, CT62, CTBP2, CTCF, CTCFL, CTDP1, CTDSP1, CTDSPL2, CTHRC1, CTIF, CTNNA2, CTNNA3, CTNNBL1, CTPS1, CTR9, CTSC, CTSO, CTTNBP2NL, CTU1, CTXN1,
CUL5, CUTA, CUTC, CUX1, CUX2, CXADR, CXCL12, CXCR2, CXCR4, CXorf58, CXXC1, CXXC5, CYB561, CYB561D1, CYB5A, CYB5D1, CYB5D2, CYB5R1, CYB5R4, CYC1, CYP1B1, CYP20A1, CYP26A1, CYP26C1, CYP27B1,
CYP2U1, CYP3A7, CYP46A1, CYP4V2, CYP51A1, CYP8B1, CYREN, CYRIB, CYS1, CYSTM1, CYTH3, CYTH4, D2HGDH, DAB1, DAB2, DACT3, DAD1, DAGLA, DALRD3, DAP, DAPK1, DAPK2, DARS2, DAZAP1, DBIL5P,
DBNDD1, DBP, DCAF17, DCAF5, DCBLD1, DCC, DCLRE1A, DCLRE1B, DCTD, DCTN1, DCTN2, DCTN6, DCTPP1, DCUN1D4, DCXR, DDAH1, DDAH2, DDHD1, DDHD2, DDIT4, DDN, DDOST, DDX18, DDX19B, DDX20,
DDX21, DDX23, DDX27, DDX31, DDX3X, DDX46, DDX47, DDX5, DDX6, DDX60, DEAF1, DECR1, DECR2, DEDD, DEF6, DEF8, DEFB121, DEFB123, DEFB132, DEK, DENND1A, DENND1B, DENND1C, DENND4B, DENND6B,
DENR, DEPTOR, DERA, DESI2, DET1, DFFB, DGAT1, DGAT2, DGCR5, DGCR6, DGKA, DGKD, DGKE, DGKH, DHCR7, DHRS13, DHRS4, DHRS4-AS1, DHRS4L1, DHRS7, DHTKD1, DHX15, DHX34, DHX8, DHX9,
DIAPH1, DIAPH2, DICER1, DICER1-AS1, DIP2B, DIPK1A, DIPK2A, DIRAS2, DIRC3, DIS3, DISP3, DKC1, DKK1, DLEU1, DLG4, DLK2, DLL4, DLST, DLX1, DLX2, DLX3, DMAC2, DMAC2L, DMKN, DMRT3,
DMRTA2, DMTF1, DMTN, DNAAF1, DNAAF2, DNAAF3, DNAAF9, DNAH10, DNAH3, DNAH7, DNAI4, DNAI7, DNAJB2, DNAJC11, DNAJC13, DNAJC17, DNAJC19, DNAJC2, DNAJC22, DNAJC25, DNAJC25-GNG10, DNASE1, DNASE1L3, DNLZ, DNM1,
DNM1L, DNM2, DNMBP, DNMT3A, DNMT3B, DNPEP, DNPH1, DNTTIP1, DOC2GP, DOCK10, DOCK11, DOCK3, DOCK6, DOCK8, DOCK8-AS1, DOCK9, DOK2, DONSON, DOP1A, DPAGT1, DPEP3, DPF2, DPH1, DPH7, DPP3,
DPP7, DPP8, DPY19L1, DPY19L4, DPYSL2, DPYSL5, DRAM1, DRC12, DRC2, DRC8, DRD1, DSEL, DSN1, DTD1, DTL, DTWD2, DTX4, DUSP1, DUSP10, DUSP11, DUSP12, DUSP13B, DUSP14, DUSP16, DUSP18,
DUSP2, DUSP23, DUSP28, DUSP4, DUSP7, DUSP9, DVL1, DYNC1I2, DYNC1LI2, DYNC2H1, DYNC2I1, DYNLL1, DYNLL2, DYNLT2, DYNLT2B, DYRK2, DYRK3, DYSF, DZIP1L, E2F1, E2F2, EAF1, EAF2, EAPP, EARS2,
EBF2, EBNA1BP2, ECD, ECE2, ECHDC2, ECHDC3, ECI1, EDAR, EDN1, EDN2, EEA1, EEF1A2, EEF1AKMT2, EEF1B2, EEF2, EEF2K, EEIG2, EFCAB10, EFCAB11, EFCAB13, EFHD1, EFNA4, EFNB1, EFNB2, EGFEM1P,
EGFLAM, EGLN2, EGR1, EGR2, EGR3, EHBP1L1, EHD1, EHD2, EI24, EID2, EID2B, EIF1, EIF1B, EIF2B2, EIF2B4, EIF2D, EIF2S1, EIF2S3, EIF3F, EIF3G, EIF3J, EIF4E, EIF4E2, EIF4EBP1, EIF4EBP3,
EIF5, EIF5A, EIF5B, EIPR1, ELAPOR1, ELAPOR2, ELAVL3, ELF3, ELF5, ELFN2, ELK4, ELL, ELL2, ELL3, ELMO1, ELMO2, ELMO3, ELMOD2, ELN, ELOF1, ELOVL2, ELOVL4, ELOVL7, ELP3, ELP6,
EMB, EMC2, EMC8, EMC9, EME2, EMID1, EML1, EML3, EML4, EML5, EML6, EN2, ENC1, ENDOG, ENKD1, ENO1, ENO1-AS1, ENOPH1, ENOSF1, ENPP1, ENPP4, ENPP6, ENTPD3, ENTPD6, ENTPD7,
ENTREP3, ENY2, EOGT, EOMES, EP300, EP400, EPB41L2, EPB41L4A, EPB41L4A-AS1, EPB41L4B, EPC1, EPC2, EPCIP-AS1, EPDR1, EPHA4, EPHA6, EPHB1, EPHB3, EPHB6, EPHX1, EPM2AIP1, EPN2, EPN3, EPOP, EPOR,
EPPIN, EPPIN-WFDC6, EPRS1, EPS8L2, EPX, ERAP1, ERBB2, ERBB3, ERBIN, ERCC4, ERCC5, ERCC6, ERCC6L2, ERCC6L2-AS1, ERI2, ERI3, ERICH5, ERLIN2, ERMARD, ERMN, ERMP1, ERP27, ERP29, ERRFI1, ERVV-1,
ESAM, ESCO1, ESPL1, ESPN, ESRP1, ESRRA, ESRRG, ESS2, ESYT1, ETFB, ETFDH, ETFRF1, ETS2, ETV4, ETV7, EVC, EVC2, EXD1, EXD3, EXO1, EXOC7, EXOC8, EXOG, EXOSC3, EXOSC6,
EXOSC7, EXOSC8, EXT1, EXT2, EXTL3, EYA1, EYA4, F10, F13A1, F2R, F2RL1, F5, FA2H, FAABTP, FABP3, FABP5, FADS1, FADS2, FADS3, FAF1, FAF2, FAH, FAHD1, FAHD2A, FAM111A,
FAM111B, FAM114A2, FAM120A, FAM120AOS, FAM124A, FAM131C, FAM133B, FAM149A, FAM149B1, FAM156A, FAM161A, FAM161B, FAM162A, FAM167A, FAM167B, FAM168A, FAM171A1, FAM171A2, FAM171B, FAM174B, FAM199X, FAM201A, FAM215A, FAM216A, FAM217B,
FAM220A, FAM221A, FAM222A, FAM225A, FAM225B, FAM234A, FAM234B, FAM241A, FAM241B, FAM32A, FAM3C, FAM43A, FAM43B, FAM47E-STBD1, FAM50B, FAM53B, FAM66B, FAM66C, FAM76A, FAM76B, FAM78A, FAM78B, FAM89B, FAM8A1, FANCF,
FANCG, FANCI, FANK1, FAR1, FASN, FAT4, FATE1, FBH1, FBN1, FBXL13, FBXL17, FBXL19-AS1, FBXL9P, FBXO11, FBXO17, FBXO30, FBXO32, FBXO33, FBXO34, FBXO4, FBXO42, FBXO43, FBXO6, FBXO7, FBXW5,
FCHO2, FCHSD2, FCMR, FCSK, FDPS, FDX1, FDXACB1, FEM1A, FEM1B, FER, FERMT2, FERMT3, FES, FEZ2, FFAR1, FFAR3, FGD6, FGF1, FGF18, FGF19, FGF2, FGF8, FGF9, FGFBP2, FGFBP3,
FGFR1, FGFR4, FGFRL1, FH, FHIP2A, FHIP2B, FHL3, FHOD1, FHOD3, FIBCD1, FIBP, FICD, FIG4, FIGLA, FIMP1, FIS1, FITM2, FJX1, FKBP10, FKBP11, FKBP4, FKBP5, FKBP7, FLI1, FLJ13224,
FLJ16779, FLJ33534, FLJ36000, FLJ36777, FLJ42351, FLJ44511, FLJ45513, FLNA, FLNB, FLOT2, FLRT3, FLT3LG, FLVCR2, FLYWCH2, FMC1, FMNL3, FMO4, FMO5, FNDC1, FNDC3A, FNDC3B, FNDC5, FNDC8, FNTA, FNTB,
FOS, FOSL2, FOXA1, FOXA2, FOXA3, FOXB1, FOXB2, FOXC1, FOXD2, FOXD3, FOXE1, FOXJ1, FOXL2, FOXL2NB, FOXN2, FOXO1, FOXQ1, FOXS1, FPGS, FRA10AC1, FRAT1, FRG1, FRG1BP, FRMD3, FRMD4B,
FRMD5, FRMD6-AS1, FRS3, FRYL, FRZB, FSD1L, FSIP2, FST, FSTL4, FTCDNL1, FTSJ3, FUBP1, FUCA1, FUCA2, FUT2BP, FUT4, FUT8, FXN, FXR1, FXR2, FXYD3, FXYD5, FXYD7, FYB2, FYN,
FYRD1, FYTTD1, FZD4, FZD5, FZD7, FZD8, G3BP1, GAA, GAB1, GAB2, GABARAPL2, GABBR2, GABPB2, GABRA4, GABRB1, GAD1, GADD45B, GADD45G, GAK, GAL3ST4, GALK1, GALNS, GALNT10, GALNT11, GALNT14,
GALNT16, GALNT18, GALNT2, GALNT3, GALNT4, GALR1, GALT, GAMT, GAPVD1, GAR1, GAREM1, GAREM2, GARIN1A, GAS1, GAS2L1, GATA2, GATA3, GATA6, GATAD1, GATAD2B, GATB, GATD1, GATD3, GATM, GBA1,
GBA1LP, GBX1, GCFC2, GCG, GCH1, GCHFR, GCLC, GCLM, GDAP1L1, GDAP2, GDE1, GDF1, GDF15, GDF5, GDF6, GDF7, GDF9, GDI2, GDPD1, GDPD3, GDPD5, GDPGP1, GEM, GEMIN4, GEMIN7,
GET1, GFER, GFI1, GFI1B, GFM1, GFM2, GFOD1, GFPT1, GFRA1, GGA1, GGACT, GGH, GGNBP1, GGPS1, GGT7, GGTA1P, GH1, GH2, GHDC, GHITM, GHR, GIMAP1, GIMAP1-GIMAP5, GIMAP5, GINM1,
GINS4, GIPC3, GJB2, GJB6, GJC1, GJC3, GJD3, GKAP1, GLA, GLB1L3, GLI1, GLIPR1L1, GLIPR1L2, GLIPR2, GLIS2, GLTP, GLTPD2, GLUL, GLYR1, GMCL1, GMDS, GMFB, GMIP, GMPR, GMPR2,
GMPS, GNAI3, GNAS, GNAS-AS1, GNAT1, GNAZ, GNB1L, GNPDA1, GNPTAB, GOLGA8B, GOLIM4, GOLM1, GOLPH3, GOLT1A, GON4L, GON7, GORASP2, GOSR1, GOT2, GP1BB, GPA33, GPAT4, GPATCH2, GPATCH4, GPBP1L1,
GPC6, GPCPD1, GPD1L, GPD2, GPER1, GPN3, GPR108, GPR142, GPR150, GPR156, GPR160, GPR176, GPR3, GPR35, GPR55, GPR62, GPR88, GPRASP1, GPRC5B, GPRIN1, GPS2, GPSM2, GRAMD1C, GRB2, GREB1,
GRHL1, GRIK4, GRIN2A, GRIN2C, GRIN3B, GRK2, GRK4, GRK5, GRM8, GRN, GRPEL1, GRPR, GRSF1, GSE1, GSG1L, GSPT1, GSR, GSS, GSTA4, GSTP1, GSTZ1, GTF2E2, GTF2I, GTF3C4, GTPBP10,
GTPBP4, GUCY1A1, GUCY1A2, GUCY1B1, GUCY1B2, GUCY2EP, GUK1, GULP1, GUSB, GUSBP1, GUSBP2, GUSBP4, GUSBP5, GXYLT2, GYG1, GYS1, GZMH, H1-1, H1-10, H1-10-AS1, H1-4, H1-5, H19, H2AC16, H2AC20,
H2AC21, H2AC25, H2AJ, H2AX, H2AZ1, H2AZ2, H2BC21, H2BC26, H2BC5, H2BC9, H3-3A, H3-3B, H3C11, H3C6, H3C7, H3P6, H4C13, H4C16, H4C2, H4C3, H4C5, H6PD, HAAO, HACD2, HACE1,
HACL1, HADHA, HADHB, HAGH, HAO2, HAPLN1, HAPLN2, HAPLN3, HARBI1, HAS2, HAS3, HASPIN, HAUS6, HAUS7, HAX1, HBEGF, HBQ1, HCG11, HCG25, HCG4, HCN1, HCN2, HCN3, HCRT, HCRTR1,
HDAC1, HDAC10, HDAC3, HDAC4, HDAC5, HDAC7, HDDC3, HDGFL3, HDIP1, HDLBP, HEATR3, HEATR5A, HEATR6, HEBP1, HEBP2, HECA, HECTD1, HECTD2, HECW2, HELQ, HELZ, HELZ2, HERC2P2, HERC6, HERPUD1

Gene set: CTCF_GM12866_hg19_2
